Organism: Homo sapiens
Source: MSigDB 2026.2.Hs, GO molecular function

Members (166):
ASIC1, ASIC2, ASIC3, ASIC4, ASIC5, ATP12A, ATP1A1, ATP1A2, ATP1A3, ATP1A4, ATP1B1, CHP1, CNNM4, GRIK1, GRIK2, GRIK3, GRIK4, GRIK5, GRIN1, HCN1, HCN2, HCN3, HCN4, KCNK1, KCNK3,
KCNK9, MCOLN1, MCOLN3, MFSD2A, NALCN, P2RX7, PKD2, PKD2L1, SCN10A, SCN11A, SCN1A, SCN2A, SCN2B, SCN3A, SCN3B, SCN4A, SCN4B, SCN5A, SCN7A, SCN8A, SCN9A, SCNN1A, SCNN1B, SCNN1D, SCNN1G,
SHROOM2, SLC10A1, SLC10A2, SLC10A3, SLC10A5, SLC10A6, SLC12A1, SLC12A2, SLC12A3, SLC13A1, SLC13A2, SLC13A3, SLC13A4, SLC13A5, SLC17A1, SLC17A2, SLC17A3, SLC17A4, SLC17A6, SLC17A7, SLC17A8, SLC18A1, SLC18A2, SLC1A1, SLC1A2,
SLC1A3, SLC1A6, SLC1A7, SLC20A1, SLC20A2, SLC22A1, SLC23A1, SLC23A2, SLC24A1, SLC24A2, SLC24A3, SLC24A4, SLC24A5, SLC28A1, SLC28A2, SLC28A3, SLC29A1, SLC34A1, SLC34A2, SLC34A3, SLC38A1, SLC38A2, SLC38A3, SLC38A4, SLC38A5,
SLC38A7, SLC41A1, SLC41A3, SLC4A10, SLC4A11, SLC4A4, SLC4A5, SLC4A7, SLC4A8, SLC4A9, SLC5A1, SLC5A10, SLC5A11, SLC5A12, SLC5A2, SLC5A3, SLC5A5, SLC5A6, SLC5A7, SLC5A8, SLC5A9, SLC60A2, SLC6A1, SLC6A11, SLC6A12,
SLC6A13, SLC6A14, SLC6A15, SLC6A16, SLC6A17, SLC6A18, SLC6A19, SLC6A2, SLC6A20, SLC6A3, SLC6A4, SLC6A5, SLC6A6, SLC6A7, SLC6A8, SLC6A9, SLC8A1, SLC8A2, SLC8A3, SLC8B1, SLC9A1, SLC9A2, SLC9A3, SLC9A4, SLC9A5,
SLC9A6, SLC9A7, SLC9A8, SLC9A9, SLC9B1, SLC9B2, SLC9C1, SLC9C2, SPNS1, TMEM43, TMEM65, TPCN1, TPCN2, TRPM4, TRPM5, TRPV3

Set: GOMF_SODIUM_ION_TRANSMEMBRANE_TRANSPORTER_ACTIVITY
sodium ion transmembrane transporter activity
Exact source: GO:0015081
